# CACCAGC

Organism: Homo sapiens
Source: miEAA, miRBase Seed family mature

microRNAs (1):
hsa-miR-1226-3p
